autoimmune lymphoproliferative syndrome type 4
Homo sapiens, Alliance of Genome Resources disease annotations

An autoimmune lymphoproliferative syndrome that has material basis in somatic mutation in the NRAS gene or the KRAS gene on chromosome 12p12.

Identifier: DOID:0110117
Synonyms: ALPS4; ALPS type 4; ALPS type IV; autoimmune lymphoproliferative syndrome type IV; RALD; RAS-associated autoimmune leukoproliferative disease
Parent terms: is a autosomal dominant disease; is a autoimmune lymphoproliferative syndrome
Evidence codes: IAGP association of genotype and phenotype

Associated genes (1):
- NRAS (NRAS proto-oncogene, GTPase): implicated, IAGP
